# trpc3

Organism: Homo sapiens
Source: Harmonizome dataset GeneRIF Biological Term Annotations
Set type: biological term
Association: gene-biological term associations from literature-supported statements describing functions of genes
Measurement: association by literature curation

transient receptor potential cation channel, subfamily C, member 3. The protein encoded by this gene is a membrane protein that can form a non-selective channel permeable to calcium and other cations. The encoded protein appears to be induced to form channels by a receptor tyrosine kinase-activated phosphatidylinositol second messenger system and also by depletion of intracellular calcium stores. Two transcript variants encoding different isoforms have been found for this gene. [provided by RefSeq, Oct 2011] (NCBI Entrez Gene Database, 7222)

Genes (25):
TRPV1, EPO, TRPC1, EDNRA, PKD2, KCNMA1, PLCG1, TRPC7, ORAI1, PRKCB, VCAM1, VEGFA, TRPM4, BDNF, SRC, TRPC3, RACK1, RYR1, TRPM7, TRPV6, PLCG2, GTF2I, STIM1, TRPC6, CASR
